# inositol phosphoceramide synthase regulator activity

Organism: Saccharomyces cerevisiae S288C
Source: Gene Ontology annotations
Aspect: molecular function
Evidence codes: IBA biological aspect of ancestor; IEA electronic annotation; IMP mutant phenotype

Binds to and modulates the activity of inositol phosphoceramide synthase.

Genes annotated directly (1):
- KEI1 (Kei1p): enables, IMP PMID:19726565; IEA; IBA

Identifier: GO:0070917
Synonyms: IPC synthase regulator activity
Parent terms: is a enzyme regulator activity
